Tgif1
Mus musculus, miEAA, NPInter mature

microRNAs (17):
- mmu-miR-25-3p
- mmu-miR-1967
- mmu-miR-503-3p
- mmu-miR-488-3p
- mmu-miR-92b-3p
- mmu-miR-299a-3p
- mmu-miR-1936
- mmu-miR-710
- mmu-miR-367-3p
- mmu-miR-881-3p
- mmu-miR-875-3p
- mmu-miR-92a-3p
- mmu-miR-470-3p
- mmu-miR-363-3p
- mmu-miR-1902
- mmu-miR-32-5p
- mmu-miR-151-3p
